DNA endoreduplication (GO:0042023)
Drosophila melanogaster, FlyEnrichr library GO Biological Process GeneRIF Predicted zscore

Set type: genes predicted for the term from their co-expression with genes already linked to it

Genes (10):
- aurB (aurora B)
- ball (ballchen)
- Bub3 (Bub3)
- BubR1 (Bub1-related kinase)
- Caf1-55 (Chromatin assembly factor 1, p55 subunit)
- Chro (Chromator)
- Incenp (Inner centromere protein)
- polo (polo)
- Su(var)205 (Suppressor of variegation 205)
- Uba2 (Ubiquitin-like activating enzyme 2)
